neural fold formation
Homo sapiens, miEAA, miRPathDB GO Biological process mature

microRNAs (2):
- hsa-miR-6815-3p
- hsa-miR-22-3p
